# ocular hypotelorism

Organism: Mus musculus
Source: Mouse Genome Informatics, Mammalian Phenotype annotations of single-gene genotypes

decreased interpupillary distance, i.e. decreased distance between the center of the pupils of the two eyes

Genes whose perturbation gives this phenotype (11):
- Disp1 (dispatched RND transporter family member 1): Disp1<tm1Amc>/Disp1<tm1Amc> PMID:15269168
- Ift27 (intraflagellar transport 27): Ift27<tm1b(EUCOMM)Hmgu>/Ift27<tm1b(EUCOMM)Hmgu> PMID:25446516
- Ift57 (intraflagellar transport 57): Ift57<tm1Dwni>/Ift57<tm1Dwni> PMID:17027958; Ift57<tm2Dwni>/Ift57<tm2Dwni> PMID:17027958
- Wdr11 (WD repeat domain 11): Wdr11<Gt(Ayu21-KBW205)Imeg>/Wdr11<Gt(Ayu21-KBW205)Imeg> PMID:29263200
- Dync2h1 (dynein cytoplasmic 2 heavy chain 1): Dync2h1<b2b414Clo>/Dync2h1<b2b414Clo>
- Zic2 (zinc finger protein of the cerebellum 2): Zic2<Ku>/Zic2<Ku> PMID:18617531; Zic2<iso>/Zic2<iso> PMID:29992973
- Lmna (lamin A): Lmna<Dhe>/Lmna<+> PMID:20376364
- Pgap1 (post-GPI attachment to proteins 1): Pgap1<oto>/Pgap1<oto> PMID:10529425
- Nosip (nitric oxide synthase interacting protein): Nosip<Gt(OST138992)Lex>/Nosip<Gt(OST138992)Lex> PMID:25546391
- Crkl (Crk like proto-oncogene, adaptor protein): Crkl<snoopy>/Crkl<snoopy> PMID:23469164
- Sirt1 (sirtuin 1): Sirt1<tm1Mcby>/Sirt1<tm1Mcby> PMID:28273169; Sirt1<tm3.1Mcby>/Sirt1<tm3.1Mcby> PMID:28273169

Identifier: MP:0006197
Synonyms: abnormally close eyes; closely spaced eyes; decreased distance between the eye sockets; decreased distance between the eyes; decreased interorbital distance; decreased orbital separation
Parent terms: is a abnormal eye distance/ position
